microRNA set: drug binding
Species: Homo sapiens
Database: miEAA, miRPathDB GO Molecular function mature

microRNAs (58):
- hsa-let-7b-5p
- hsa-miR-1-5p
- hsa-miR-100-5p
- hsa-miR-101-3p
- hsa-miR-103a-3p
- hsa-miR-107
- hsa-miR-125a-5p
- hsa-miR-125b-5p
- hsa-miR-126-3p
- hsa-miR-1296-5p
- hsa-miR-133b
- hsa-miR-139-5p
- hsa-miR-145-5p
- hsa-miR-148a-3p
- hsa-miR-149-5p
- hsa-miR-155-5p
- hsa-miR-15a-5p
- hsa-miR-15b-5p
- hsa-miR-16-5p
- hsa-miR-181a-2-3p
- hsa-miR-186-5p
- hsa-miR-192-5p
- hsa-miR-193b-3p
- hsa-miR-195-5p
- hsa-miR-197-3p
- hsa-miR-199a-3p
- hsa-miR-203a-3p
- hsa-miR-205-5p
- hsa-miR-215-5p
- hsa-miR-218-5p
- hsa-miR-22-3p
- hsa-miR-221-3p
- hsa-miR-222-3p
- hsa-miR-26a-5p
- hsa-miR-324-3p
- hsa-miR-331-3p
- hsa-miR-34a-5p
- hsa-miR-376c-3p
- hsa-miR-424-5p
- hsa-miR-4278
- hsa-miR-451a
- hsa-miR-4682
- hsa-miR-4683
- hsa-miR-484
- hsa-miR-497-5p
- hsa-miR-503-5p
- hsa-miR-518c-3p
- hsa-miR-615-3p
- hsa-miR-625-3p
- hsa-miR-6716-3p
- hsa-miR-6758-3p
- hsa-miR-744-5p
- hsa-miR-7846-3p
- hsa-miR-877-3p
- hsa-miR-92a-3p
- hsa-miR-93-3p
- hsa-miR-99a-5p
- hsa-miR-99b-5p
